Gene list: Cutaneous Melanoma
Species: Homo sapiens
Database: Enrichr library DisGeNET
Set type: genes associated with a disease
Resource: https://www.disgenet.org

Genes (300):
ABCB6, ACD, ADAM9, ADRB2, AKR1C3, AKT1, AKT3, ALK, APAF1, APEX1, ARAF, ARNT, ASIP, ATF1, ATG5, AURKB, B2M, BAP1, BCL2, BCL2L12, BMP4, BRAF, BRCA1, BRCA2, BRMS1,
CASP10, CASP8, CCL19, CCL21, CCL25, CCND1, CD274, CD276, CD44, CD53, CD6, CD63, CDH1, CDK2, CDK4, CDK6, CDKAL1, CDKN2A, CDKN2B, CDKN2C, CDKN2D, CETN1, CHAF1A, CHAF1B, CHD5,
CLOCK, CMM, CNOT7, CNOT8, CNOT9, CNR1, CRABP1, CREB1, CREBBP, CRIPTO, CRNKL1, CSF2, CSPG4, CTNNB1, CUX1, CXCL8, CXCR4, CYP27B1, DBF4, DCT, DDB2, DDX53, E2F1, EBI3, EGF,
EIF1AX, EPHB2, EQTN, ERBB2, ERBB4, ERCC2, ERCC3, ERCC4, ERCC5, EZH2, FABP7, FANCA, FAS, FASLG, FASN, FBLN1, FBXW7, FGF2, FGFR4, FOXP3, FTO, GC, GDNF, GNA11, GNAQ,
GNAS, GPNMB, GPR37, GRM1, GSTM1, GSTP1, GSTT1, HGF, HIF1A, HLA-A, HLA-C, HLA-DQB1, HLA-DRB1, HOXC11, HRAS, HTC2, HYAL2, ICAM1, IDH1, IFNA1, IFNA13, IFNG, IGF1, IL10, IL17D,
IL18R1, IL22, IL2RA, ING3, INPP5K, IRF4, ISG20, JAK3, KDM5A, KIT, KNSTRN, KRAS, LIF, LIG4, LINC-PINT, LINC00518, LRAT, MAGEA1, MAGEA2, MAGEA2B, MAGED4, MAGED4B, MAML2, MAP2, MAP2K1,
MAP2K2, MAP2K7, MAPK1, MAPK3, MC1R, MCAM, MCM3, MCM4, MCM6, MCM7, MDM2, MDM4, MELTF, MGMT, MIB1, MIB2, MIR146A, MIR17, MIR200A, MIR203A, MIR21, MIR29C, MIR31, MITF, MKI67,
MLH1, MMP1, MMP12, MSH2, MT-CO2, MTAP, MTOR, MYB, MYC, MYH7B, NCOA1, NCOA3, NF1, NFKBIZ, NME1, NOS2, NRAS, NRP2, OCA2, OCM, PAK1, PARP1, PDGFRA, PDK1, PDPK1,
PIGU, PIK3CA, PIK3R1, PLEKHM2, PLG, PMEL, POLH, POMC, POT1, PPP1R2C, PPP6C, PRAME, PRDM16, PRDM2, PRDX6, PREX2, PRKCE, PROM1, PRTN3, PSMD6, PTEN, PTGS2, PVR, RAC1, RAF1,
RARB, RASSF1, RASSF10, RASSF8, REG1A, RET, REXO6P, RMDN2, RNASEL, RUNX3, RXRA, S100A1, S100A13, S100A4, S100B, SAI1, SDC2, SDF4, SDHD, SERPINA13P, SERPINF1, SETDB1, SF3B1, SF3B2, SLC24A4,
SLC45A2, SNW1, SOCS3, SOX4, SPHKAP, SRC, STAG2, STAT3, STK11, STN1, STX17, SYF2, SYNE1, TAFAZZIN, TCF21, TEAD1, TEAD4, TERF2IP, TERT, TFAP2A, TFAP2B, TFPI, TGFA, TIMP3, TMSB10,
TNF, TNFRSF9, TOP2A, TP53, TP63, TRPM1, TRRAP, TSC1, TTC4, TYR, TYRP1, VDR, VEGFA, VEGFC, VIM, WHR1, WNK2, XPA, XPC, XRCC1, XRCC3, YAP1, YY1AP1, ZHX2, ZNF23
